Naive T(Th0) cell, Pancreatic islet
Mus musculus, CellMarker 2.0

Cell Ontology: CL:0000898
Papers: Cytocidal Macrophagein symbiosis with CD4 and CD8 T cell cause acute diabetes following checkpoint blockade of PD-1 in NOD mice. Proceedings of the National Academy of Sciences of the United States of America 2020 (PMID 33229539)
Tissue: Pancreatic islet
Condition: normal

Marker genes (2):
- Lef1 (lymphoid enhancer binding factor 1): experiment (PMID 33229539)
- Tcf7 (transcription factor 7, T cell specific): experiment (PMID 33229539)
